Organism: Mus musculus
Source: miEAA, miRTarBase mature

microRNAs (5):
mmu-miR-129-1-3p mmu-miR-129-2-3p mmu-miR-1896 mmu-miR-3064-5p mmu-miR-3085-3p

microRNA set: Cks1brt
